Organism: Homo sapiens
Source: Harmonizome dataset HMDB Metabolites of Enzymes
Set type: metabolite
Association: protein-metabolite associations by manual literature curation
Measurement: association by literature curation

Genes (34):
CES1, APOA5, LIPF, PLB1, PNLIPRP2, CPT2, LIPC, DGAT2, CETP, PNPLA3, PNLIP, MTTP, MOGAT2, LIPA, LPL, DGAT1, APOC3, MGLL, P4HB, PNLIPRP1, APOA4, CEL, PNPLA4, APOE, APOB,
CPT1A, MOGAT1, SLC27A1, CPT1B, CD36, MOGAT3, APOA1, LIPG, LIPE

Set: TG(22:4(7Z,10Z,13Z,16Z)/15:0/22:4(7Z,10Z,13Z,16Z))
Link: http://www.hmdb.ca/metabolites/HMDB54649
